FAS (Homo sapiens): relations recorded in curated interaction databases

FAS interacts with AARSD1 (BioGRID) [PMID 34917906]; ABHD11 (IntAct/BioGRID) [PMID 26186194, 28514442]; ACAD9 (BioGRID) [PMID 26186194]; ACBD6 (BioGRID) [PMID 34917906]; ACSL3 (BioGRID) [PMID 34917906]; ADAM7 (BioGRID) [PMID 33961781]; ADD1 (BioGRID) [PMID 34917906]; AFG2A (BioGRID) [PMID 26186194, 33961781]; AFG2B (IntAct/BioGRID) [PMID 26186194, 28514442, 33961781]; AGK (BioGRID) [PMID 33961781]; AIP (BioGRID) [PMID 34917906]; ALDH16A1 (BioGRID) [PMID 26186194]; ALDH1L2 (BioGRID) [PMID 26186194]; ALDH3B1 (BioGRID) [PMID 33961781]; ALDH3B2 (BioGRID) [PMID 33961781]; ANK3 (HPRD) [PMID 14694156]; ANKHD1 (BioGRID) [PMID 34917906]; ANKZF1 (BioGRID) [PMID 34917906]; ANXA5 (BioGRID) [PMID 34917906]; APAF1 (HPRD) [PMID 9267021]; APOA5 (BioGRID) [PMID 21988832]; ARF5 (IntAct/BioGRID) [PMID 26186194, 28514442, 33961781]; ARHGDIA (BioGRID) [PMID 15659383]; ARL2BP (BioGRID) [PMID 34917906]; ARL4C (BioGRID) [PMID 33961781].
FAS interacts with ARPC4 (BioGRID) [PMID 34917906]; ASF1A (BioGRID) [PMID 34917906]; ASF1B (BioGRID) [PMID 34917906]; ATF2 (BIND) [PMID 15546613]; ATG13 (BioGRID) [PMID 34917906]; ATG4B (BioGRID) [PMID 34917906]; ATG5 (BioGRID) [PMID 18787411, 19483105]; ATP6V0B (IntAct/BioGRID) [PMID 21988832]; ATP6V1C1 (BioGRID) [PMID 34917906]; BABAM2 (BioGRID) [PMID 15465831]; BAG2 (BioGRID) [PMID 34917906]; BAG6 (BioGRID) [PMID 21988832]; BICD2 (BioGRID) [PMID 34917906]; BID (IntAct/BioGRID) [PMID 15659383, 25241761]; BNIP2 (BioGRID) [PMID 34917906]; BTK (HPRD) [PMID 9751072]; C17orf75 (IntAct/BioGRID) [PMID 26186194, 28514442, 33961781]; C1QBP (BioGRID) [PMID 34917906]; C1orf198 (BioGRID) [PMID 34917906]; C1orf43 (BioGRID) [PMID 34917906]; C1orf74 (BioGRID) [PMID 33961781]; CAB39L (BioGRID) [PMID 33961781]; CACYBP (BioGRID) [PMID 34917906]; CALCOCO1 (BioGRID) [PMID 34917906]; CALM2 (IntAct) [PMID 14594800].
FAS interacts with CAPZA1 (BioGRID) [PMID 34917906]; CASP10 (IntAct/BioGRID/HPRD) [PMID 9045686, 9325248, 11717445, 15659383]; CASP8 (BIND/IntAct/DIP/BioGRID/HPRD) [PMID 9208847, 9325248, 10196099, 11101867, 11717445, 11978827 and 22 more]; CASP8AP2 (BioGRID/HPRD) [PMID 10235259]; CAV1 (IntAct/DIP/BioGRID) [PMID 20956295, 21382479]; CCDC97 (BioGRID) [PMID 34917906]; CCND3 (IntAct/BioGRID) [PMID 21988832]; CCNF (BioGRID) [PMID 36114006]; CCS (BioGRID) [PMID 34917906]; CDC34 (BioGRID) [PMID 34917906]; CDR2 (BioGRID) [PMID 34917906]; CDYL (IntAct/BioGRID) [PMID 26186194, 28514442]; CENPK (BioGRID) [PMID 34917906]; CEP43 (BioGRID) [PMID 34917906]; CERS2 (BioGRID) [PMID 34917906]; CETN2 (BioGRID) [PMID 34917906]; CFAP36 (BioGRID) [PMID 34917906]; CFL1 (BioGRID) [PMID 34917906]; CFLAR (IntAct/BioGRID/HPRD) [PMID 9208847, 9325248, 21803845, 27321185]; CHD1L (IntAct/BioGRID) [PMID 26186194, 28514442, 33961781]; CHP1 (BioGRID) [PMID 34917906]; CLNS1A (BioGRID) [PMID 34917906]; COMMD3 (BioGRID) [PMID 34917906]; COMMD7 (BioGRID) [PMID 34917906]; COMMD9 (BioGRID) [PMID 34917906].
FAS interacts with COPB2 (BioGRID) [PMID 34917906]; COPG1 (BioGRID) [PMID 34917906]; COX16 (BioGRID) [PMID 26186194]; CPSF3 (BioGRID) [PMID 34917906]; CREB3L2 (BioGRID) [PMID 34917906]; CREBZF (BioGRID) [PMID 34917906]; CRMP1 (IntAct/BioGRID/HPRD) [PMID 16169070]; CSNK1A1 (BioGRID) [PMID 34917906]; CTNNB1 (BIND/IntAct/BioGRID) [PMID 15592430, 15829968, 25241761]; CTSD (BIND) [PMID 15665818]; CTU2 (IntAct/BioGRID) [PMID 26186194, 28514442, 33961781]; CUEDC2 (BioGRID) [PMID 34917906]; CUL3 (BioGRID) [PMID 35563538]; CUL4B (BioGRID) [PMID 30945288]; CYB5A (BioGRID) [PMID 34917906]; CYB5B (BioGRID) [PMID 34917906]; CYP20A1 (BioGRID) [PMID 34917906]; DAXX (IntAct/DIP/BioGRID/HPRD) [PMID 9215629, 9990010, 11003656, 11193028, 11495919, 11773067 and 3 more]; DDRGK1 (BioGRID) [PMID 34917906]; DESI1 (BioGRID) [PMID 34917906]; DHFR (BioGRID) [PMID 34917906]; DHRS13 (BioGRID) [PMID 34917906]; DNAJB11 (BioGRID) [PMID 34917906]; DNAJC16 (BioGRID) [PMID 34917906]; DNAJC5 (IntAct/BioGRID) [PMID 29997244].
FAS interacts with DNAJC7 (BioGRID) [PMID 34917906]; DPEP2 (BioGRID) [PMID 33961781]; DPH1 (IntAct/BioGRID) [PMID 26186194, 28514442, 33961781]; DPM1 (BioGRID) [PMID 34917906]; DTNBP1 (BioGRID) [PMID 34917906]; E2F1 (BIND) [PMID 10766737, 11799067]; E2F3 (BIND/BioGRID) [PMID 10766737, 34917906]; E2F4 (BIND) [PMID 10766737, 11799067, 15525513, 15782160]; ECD (BioGRID) [PMID 34917906]; ECSIT (BioGRID) [PMID 26186194]; EEF1A1 (IntAct/BioGRID/HPRD) [PMID 16169070]; EFNA2 (BioGRID) [PMID 33961781]; EGFR (HPRD) [PMID 12586732]; EHD1 (BioGRID) [PMID 26186194]; EIF2AK2 (BioGRID) [PMID 34917906]; EIF2AK3 (BioGRID) [PMID 18787411]; EIF3H (BioGRID) [PMID 34917906]; EIF3I (BioGRID) [PMID 34917906]; EIF3K (BioGRID) [PMID 34917906]; EIF4A1 (BioGRID) [PMID 34917906]; EIF5A (BioGRID) [PMID 34917906]; ENTPD4 (BIND) [PMID 16109372]; ENTR1 (BioGRID) [PMID 34917906]; EP300 (BioGRID) [PMID 33742100]; EPHX1 (BioGRID) [PMID 34917906].
FAS interacts with ERCC6L (BioGRID) [PMID 34917906]; ERG28 (IntAct/BioGRID/HPRD) [PMID 16169070]; ERP44 (BioGRID) [PMID 34917906]; ESYT1 (BioGRID) [PMID 34917906]; ESYT2 (BioGRID) [PMID 34917906]; EXOSC6 (BioGRID) [PMID 34917906]; EZR (BioGRID/HPRD) [PMID 14676203, 15659383]; FADD (BIND/IntAct/DIP/BioGRID/HPRD) [PMID 7536190, 7538907, 8967952, 9045686, 9082980, 9325248 and 30 more]; FAF1 (BioGRID/HPRD) [PMID 8524870, 9740801, 10462485, 12372427, 12702723]; FAF2 (BioGRID) [PMID 12372427]; FAIM (BioGRID) [PMID 34917906]; FAIM2 (BioGRID/HPRD) [PMID 10535980]; FAM118B (IntAct/BioGRID) [PMID 26186194, 28514442, 33961781]; FAM91A1 (IntAct/BioGRID) [PMID 26186194, 28514442, 33961781]; FASLG (IntAct/DIP/BioGRID/HPRD) [PMID 9126929, 9228058, 12753742, 12887920, 15659383, 21803845 and 2 more]; FBF1 (BioGRID) [PMID 10978533]; FEM1B (HPRD) [PMID 10542291]; FYN (IntAct/BioGRID/HPRD) [PMID 8626376, 17159908]; GADD45A (IntAct/BioGRID) [PMID 21988832]; GCAT (BioGRID) [PMID 33961781]; GET1 (BioGRID) [PMID 26186194]; GET3 (BioGRID) [PMID 34917906]; GINS3 (BioGRID) [PMID 34917906]; GPD1 (BioGRID) [PMID 33961781]; GPD1L (IntAct/BioGRID) [PMID 26186194, 28514442, 33961781].
FAS interacts with GPN3 (IntAct/BioGRID) [PMID 28514442]; GPR182 (BioGRID) [PMID 33961781]; GRWD1 (BioGRID) [PMID 34917906]; GTF2E1 (BioGRID) [PMID 34917906]; HAUS1 (BioGRID) [PMID 34917906]; HAUS8 (BioGRID) [PMID 34917906]; HBS1L (BioGRID) [PMID 34917906]; HIPK3 (BioGRID/HPRD) [PMID 11034606]; HNF1A (BIND) [PMID 14988562]; HNF4A (BIND) [PMID 14988562]; HNRNPC (IntAct/BioGRID) [PMID 21988832]; HSPA14 (BioGRID) [PMID 34917906]; HSPA5 (BioGRID) [PMID 18787411]; IDI1 (BioGRID) [PMID 34917906]; IFFO2 (BioGRID) [PMID 34917906]; IFT27 (BioGRID) [PMID 33961781]; IFT57 (BioGRID) [PMID 34917906]; IMPACT (BioGRID) [PMID 34917906]; INPP5D (IntAct) [PMID 11786908]; INTS2 (IntAct/BioGRID) [PMID 26186194, 28514442]; IPO5 (BioGRID) [PMID 34917906]; IPO7 (BioGRID) [PMID 34917906]; JUN (BIND) [PMID 15546613, 16007074]; KAT5 (BIND) [PMID 15829968]; KCTD5 (BioGRID) [PMID 34917906].
FAS interacts with KIFBP (BioGRID) [PMID 34917906]; KPNA1 (BioGRID) [PMID 34917906]; KPNA2 (BioGRID) [PMID 34917906]; KPNA3 (BioGRID) [PMID 34917906]; KPNA6 (BioGRID) [PMID 34917906]; KPNB1 (BioGRID) [PMID 34917906]; KRIT1 (BioGRID) [PMID 14594800]; KRT8 (BioGRID) [PMID 25113562]; LBR (BioGRID) [PMID 34917906]; LCK (IntAct/DIP/BioGRID/HPRD) [PMID 8864141, 20696918]; LPCAT1 (BioGRID) [PMID 34917906]; LPCAT2 (BioGRID) [PMID 34917906]; LRIF1 (BioGRID/HPRD) [PMID 16169070]; LRRC57 (BioGRID) [PMID 34917906]; LRRC59 (BioGRID) [PMID 34917906]; LSM12 (BioGRID) [PMID 34917906]; LTV1 (BioGRID) [PMID 34917906]; MAEA (BioGRID) [PMID 34917906]; MAGEB2 (BioGRID) [PMID 34917906]; MAGI1 (IntAct) [PMID 28514442]; MAP1LC3B (IntAct/DIP) [PMID 20956295]; MAP1S (IntAct/BioGRID) [PMID 26186194, 28514442, 33961781]; MAP3K5 (IntAct/BioGRID) [PMID 11495919, 25241761]; MAPK8 (IntAct/BioGRID) [PMID 15659383, 25241761]; MAPRE1 (BioGRID) [PMID 34917906].
FAS interacts with MBD2 (BIND) [PMID 14633992]; MBD3 (BIND) [PMID 14633992]; MBD4 (IntAct/BioGRID) [PMID 21988832]; MDN1 (BioGRID) [PMID 26186194]; MET (HPRD) [PMID 15911745]; METTL13 (IntAct/BioGRID) [PMID 26186194, 28514442, 33961781]; MKRN2 (BioGRID) [PMID 34917906]; MOCS3 (BioGRID) [PMID 26186194]; MPI (BioGRID) [PMID 33961781]; MSN (BioGRID) [PMID 15659383]; MTFR1L (BioGRID) [PMID 34917906]; MTMR14 (BioGRID) [PMID 34917906]; MYL12A (BioGRID) [PMID 34917906]; MYL6 (BioGRID) [PMID 34917906]; NAP1L1 (BioGRID) [PMID 34917906]; NCS1 (BioGRID) [PMID 34917906]; NDUFA8 (BioGRID) [PMID 34917906]; NDUFAF1 (IntAct/BioGRID) [PMID 26186194, 28514442]; NDUFB10 (BioGRID) [PMID 34917906]; NOL3 (BIND) [PMID 15383280]; NPM1 (BioGRID) [PMID 21803845]; NPM3 (BioGRID) [PMID 34917906]; NRF1 (BIND) [PMID 15525513]; NSMCE1 (BioGRID) [PMID 34917906]; NSMCE3 (BioGRID) [PMID 34917906].
FAS interacts with NUBP2 (BioGRID) [PMID 33961781]; NUP62 (BioGRID) [PMID 34917906]; NUP93 (BioGRID) [PMID 34917906]; ODR4 (BioGRID) [PMID 33961781]; ONECUT1 (BIND) [PMID 14988562]; OTUB1 (BioGRID) [PMID 34917906]; OTUD6B (BioGRID) [PMID 34917906]; PALS1 (BioGRID) [PMID 34917906]; PBXIP1 (BioGRID) [PMID 34917906]; PCNA (BioGRID) [PMID 34917906]; PDCD2 (BioGRID) [PMID 34917906]; PDCD6 (IntAct/BioGRID/HPRD) [PMID 11606059]; PDXDC1 (IntAct/BioGRID) [PMID 26186194, 28514442]; PEA15 (BioGRID) [PMID 16554480]; PELO (BioGRID) [PMID 34917906]; PEX1 (IntAct/BioGRID) [PMID 26186194, 28514442, 33961781]; PEX19 (BioGRID) [PMID 34917906]; PEX5 (BioGRID) [PMID 34917906]; PGRMC1 (BioGRID) [PMID 34917906]; PICK1 (BioGRID) [PMID 33961781]; PIK3R1 (BioGRID) [PMID 18328427]; PJA1 (BioGRID) [PMID 34917906]; PKN2 (IntAct) [PMID 11884147]; PLCG1 (IntAct/DIP) [PMID 20696918]; PML (IntAct/BioGRID) [PMID 21803845].
FAS interacts with PNMA1 (BioGRID) [PMID 34917906]; POLR2C (BioGRID) [PMID 34917906]; POLR2E (BioGRID) [PMID 34917906]; POMP (BioGRID) [PMID 34917906]; POP7 (BioGRID) [PMID 34917906]; PPM1G (BioGRID) [PMID 34917906]; PPP1R15B (BioGRID) [PMID 34917906]; PRAM1 (BioGRID) [PMID 21803845]; PRKAG1 (BioGRID) [PMID 26186194]; PRKCA (IntAct/BioGRID/HPRD) [PMID 12586732, 25241761]; PRKCD (BioGRID) [PMID 34917906]; PSMA5 (BioGRID) [PMID 34917906]; PTBP1 (BIND) [PMID 16109372]; PTGES3 (BioGRID) [PMID 34917906]; PTGES3L-AARSD1 (BioGRID) [PMID 34917906]; PTPN13 (IntAct/BioGRID/HPRD) [PMID 9079683, 10918185, 12724420, 16187021]; PTPN6 (HPRD) [PMID 11786908]; PTTG1 (BioGRID) [PMID 34917906]; PWP1 (BioGRID) [PMID 34917906]; QTRT1 (BioGRID) [PMID 33961781]; R3HCC1L (BioGRID) [PMID 34917906]; RAB35 (BioGRID) [PMID 34917906]; RAP1A (IntAct/BioGRID) [PMID 15207703, 25241761]; RARA (BioGRID) [PMID 21803845]; RB1 (BioGRID) [PMID 26186194, 33961781].
FAS interacts with RBBP4 (BioGRID) [PMID 34917906]; RBL2 (BIND) [PMID 15525513]; RELA (BioGRID) [PMID 34917906]; RETSAT (BioGRID) [PMID 34917906]; RHOA (IntAct/BioGRID) [PMID 15659383, 25241761]; RHOBTB3 (IntAct/BioGRID) [PMID 26186194, 28514442, 33961781]; RIF1 (IntAct) [PMID 16169070]; RINT1 (BioGRID) [PMID 34917906]; RIPK1 (IntAct/DIP/BioGRID/HPRD) [PMID 7538908]; RNASEH2A (BioGRID) [PMID 34917906]; RNF123 (BioGRID) [PMID 34917906]; RNH1 (BioGRID) [PMID 34917906]; RPA3 (BioGRID) [PMID 34917906]; RPL10 (BioGRID) [PMID 34917906]; RUFY1 (IntAct/BioGRID) [PMID 26186194, 28514442, 33961781]; RUVBL2 (BIND) [PMID 15829968]; SAMD1 (BioGRID) [PMID 34917906]; SARAF (BioGRID) [PMID 34917906]; SEC61B (BioGRID) [PMID 34917906]; SEC63 (BioGRID) [PMID 34917906]; SERPINB13 (BIND) [PMID 15829968]; SFXN5 (IntAct/BioGRID) [PMID 26186194, 28514442, 33961781]; SKP1 (BioGRID) [PMID 34917906]; SMARCB1 (BioGRID) [PMID 34917906]; SND1 (BioGRID) [PMID 34917906].
FAS interacts with SNX1 (BioGRID) [PMID 34917906]; SNX27 (BioGRID) [PMID 34315543]; SOAT1 (BioGRID) [PMID 34917906]; SQSTM1 (BioGRID) [PMID 23333919]; SRC (IntAct/DIP/BioGRID) [PMID 18328427, 20696918]; SRPRA (BioGRID) [PMID 34917906]; SSRP1 (BioGRID) [PMID 34917906]; SSU72 (BioGRID) [PMID 34917906]; STARD3 (HPRD) [PMID 10978533]; STC2 (BioGRID) [PMID 34917906]; STRN3 (BioGRID) [PMID 34917906]; STT3B (BioGRID) [PMID 34917906]; STX17 (BioGRID) [PMID 34917906]; STYK1 (BioGRID) [PMID 33961781]; SUMO1 (BIND/IntAct/BioGRID/HPRD) [PMID 8906799, 11112409]; TAF1 (BIND) [PMID 15988478]; TCAP (IntAct/BioGRID) [PMID 21988832]; TERF2IP (BioGRID) [PMID 34917906]; TFIP11 (BioGRID) [PMID 34917906]; TIA1 (BIND) [PMID 16109372]; TIMM29 (IntAct/BioGRID) [PMID 26186194, 28514442, 33961781]; TMEM109 (BioGRID) [PMID 34917906]; TMEM25 (BioGRID) [PMID 33961781]; TMF1 (BioGRID) [PMID 34917906]; TMX1 (BioGRID) [PMID 21988832].
FAS interacts with TNF (BioGRID) [PMID 12753742]; TNFRSF10B (BioGRID) [PMID 15659383]; TNFRSF10C (BioGRID) [PMID 33961781]; TNFRSF1A (BioGRID) [PMID 15659383]; TNFSF13 (BioGRID/HPRD) [PMID 10706119]; TP53 (BioGRID) [PMID 34917906]; TP63 (BIND/BioGRID) [PMID 15944736, 20085233]; TPT1 (BioGRID) [PMID 34917906]; TRADD (BioGRID/HPRD) [PMID 9427646, 11035039]; TRAF3 (BioGRID) [PMID 7859281]; TRAFD1 (BioGRID) [PMID 34917906]; TRIM26 (BioGRID) [PMID 34917906]; TRIP6 (BioGRID) [PMID 20876301]; TRMT112 (BioGRID) [PMID 34917906]; TSNAX (BioGRID) [PMID 34917906]; TTC12 (BioGRID) [PMID 34917906]; TUBB (BioGRID) [PMID 33961781]; TUBB2A (IntAct/BioGRID) [PMID 26186194, 28514442, 33961781]; TUBB2B (IntAct/BioGRID) [PMID 26186194, 28514442, 33961781]; TUBB3 (IntAct/BioGRID) [PMID 26186194, 28514442, 33961781]; TUBB4A (IntAct/BioGRID) [PMID 26186194, 28514442, 33961781]; TUBB4B (BioGRID) [PMID 33961781]; TUBB6 (BioGRID) [PMID 33961781]; TYW1 (BioGRID) [PMID 34917906]; U2AF2 (BIND) [PMID 16109372].
FAS interacts with UBA7 (HPRD) [PMID 8940097]; UBAC1 (BioGRID) [PMID 34917906]; UBC (BioGRID) [PMID 34917906]; UBE2I (BioGRID/HPRD) [PMID 8940097, 9257699, 10068040]; UBQLN1 (BioGRID) [PMID 21988832]; UBXN1 (BioGRID) [PMID 34917906]; UBXN2B (BioGRID) [PMID 34917906]; UBXN6 (BioGRID) [PMID 34917906]; UBXN8 (BioGRID) [PMID 34917906]; UFL1 (BioGRID) [PMID 34917906]; UFSP2 (IntAct/BioGRID) [PMID 26186194, 28514442, 33961781]; UGDH (IntAct/BioGRID) [PMID 26186194, 28514442, 33961781]; UGT1A10 (BioGRID) [PMID 33961781]; USP5 (BioGRID) [PMID 34917906]; VCP (BioGRID) [PMID 35562734]; VEZT (BioGRID) [PMID 34917906]; VKORC1L1 (BioGRID) [PMID 34917906]; WASHC2C (BioGRID) [PMID 34917906]; WDR11 (BioGRID) [PMID 26186194]; XBP1 (BioGRID) [PMID 34917906]; YES1 (IntAct/DIP/BioGRID) [PMID 18328427, 21713032]; YY1 (BioGRID) [PMID 34917906]; ZNG1B (BioGRID) [PMID 34917906]; ZPR1 (BioGRID) [PMID 34917906].
FAS is in a complex with CASP10 (CORUM) [PMID 11717445]; CASP8 (CORUM) [PMID 9501089, 11717445, 15383280, 18635548]; CFLAR (CORUM) [PMID 18635548]; FADD (CORUM) [PMID 9501089, 11717445, 15383280, 16200196, 18635548].